congenital stationary night blindness 1H
Danio rerio, Alliance of Genome Resources disease annotations

A congenital stationary night blindness characterized by autosomal recessive inheritance that has material basis in homozygous or compound heterozygous mutation in the GNB3 gene on chromosome 12p13.

Identifier: DOID:0110866
Synonyms: congenital stationary night blindness type 1H; CSNB1H
Parent terms: is a congenital stationary night blindness; is a autosomal recessive disease
Evidence codes: IEA electronic annotation

Associated genes (2):
- gnb3a (G protein subunit beta 3a): implicated via orthology, IEA based on GNB3 (Hsa)
- gnb3b (G protein subunit beta 3b): implicated via orthology, IEA based on GNB3 (Hsa)
